GO term: subthalamic nucleus development
Species: Rattus norvegicus
Database: Gene Ontology annotations
Description: The progression of the subthalamic nucleus over time from its initial formation until its mature state. The subthalamic nucleus is the lens-shaped nucleus located in the ventral part of the subthalamus on the inner aspect of the internal capsule that is concerned with the integration of somatic motor function.
Identifier: GO:0021763
Parent terms: is a neural nucleus development; part of subthalamus development
Aspect: biological process
Evidence codes: ISO sequence orthology

Genes annotated directly (1):
- Pitx2 (paired-like homeodomain 2): acts upstream of or within, ISO
